Organism: Pseudomonas aeruginosa PAO1
Source: Gene Ontology annotations
Aspect: cellular component
Evidence codes: IEA electronic annotation

Genes annotated directly (1):
- ribE: part of, IEA

GO term: riboflavin synthase complex
An flavoprotein that catalyzes the reaction the breakdown of dimethyl(ribityl)lumazine to form riboflavin and ribitylamino-amino-dihydroxypyrimidine.
Identifier: GO:0009349
Parent terms: is a transferase complex
